gga-miR-7464-3p
Gallus gallus, miRDB v6.0

Method: targets predicted by MirTarget, scored from 50 to 100; a score above 80 is most likely real

Predicted targets, score 80 to 90 (128):
ABAT, ADAMTS17, AKNA, ALDH9A1, AR, ARHGEF3, ARIH2, ASB6, ATP2A3, ATXN3, AUH, B4GALT6, BEND4, CAP1, CCNK, CHAC2, CKS1B, COA3, COLEC11, CPEB1, CUL2, CXCRL, DNAAF9, DNER, DRCC1,
DUSP28, ELFN1, FAM171A1, FBXL3, FLOT2, FNDC1, FYN, GABRA3, GNA14, GNAO1, GNPTG, GPHN, GPR12, GPR162, GPR6, GPRC5A, GREM2, GRM4, GSN, GSTO2, HADH, HMBS, HSD17B12, IAPP, ITSN2,
KDM2B, KIAA0232, KIAA1841, KIF21B, LGR5, LMO4, LOC101748353, LOC107052159, LOC422151, LOC423499, LOC427369, LOC769510, LOC770492, LUC7L2, MBNL1, MICALL1, MIEF2, MTMR6, MYO1D, NIPA1, NT5E, NUDT6, OCSTAMP, PAM, PDXP,
PGPEP1, PLEKHF2, PLEKHG4, PLEKHO2, POFUT1, PPM1A, PRKAB2, PRKCI, PRLHR2, PTPDC1, PTPN12, RAB35, RAD51B, RAF1, RASSF5, RBM3, RBMS1, RCAN1, RECK, REV1, RFFL, RNASET2, ROCK1, SACS, SATB1,
SCN2A, SCN3A, SCN9A, SDC1, SDC2, SDK1, SGCD, SGSH, SH2B3, SIDT2, SLC19A1, SLC2A1, SLC2A13, SLC35F5, SLITRK1, SOX5, SPIN1, SSH2, SWSAP1, TMEM109, TMEM161B, TRA2B, TRABD2A, TTC4, USP35,
VAT1L, VDHAP, VPS37B

Predicted targets, score 90 to 100 (63):
- ACSL4 (acyl-CoA synthetase long chain family member 4)
- BMP2K (BMP2 inducible kinase)
- BRE (brain and reproductive organ-expressed (TNFRSF1A modulator))
- BTG1 (BTG anti-proliferation factor 1)
- CAPN5 (calpain 5)
- CCDC6 (coiled-coil domain containing 6)
- CLCN2 (chloride voltage-gated channel 2)
- CLVS2 (clavesin 2)
- DAGLA (diacylglycerol lipase alpha)
- DCUN1D3 (defective in cullin neddylation 1 domain containing 3)
- DHRS3 (dehydrogenase/reductase 3)
- DPY19L3 (dpy-19 like 3 (C. elegans))
- DUSP10 (dual specificity phosphatase 10)
- EPM2A (epilepsy, progressive myoclonus type 2A, Lafora disease (laforin))
- FAM234A (family with sequence similarity 234 member A)
- FBN1 (fibrillin 1)
- FGF20 (fibroblast growth factor 20)
- FOXN2 (forkhead box N2)
- FOXO6 (forkhead box O6)
- FRS2 (fibroblast growth factor receptor substrate 2)
- GNPDA2 (glucosamine-6-phosphate deaminase 2)
- GRID2 (glutamate ionotropic receptor delta type subunit 2)
- HOMER1 (homer scaffolding protein 1)
- ITGB1 (integrin subunit beta 1)
- JMJD1C (jumonji domain containing 1C)
- KCNK2 (potassium two pore domain channel subfamily K member 2)
- KIF13B (kinesin family member 13B)
- LYPD6 (LY6/PLAUR domain containing 6)
- MEOX2 (mesenchyme homeobox 2)
- MPZL3 (myelin protein zero like 3)
- MSMB (microseminoprotein beta)
- MYO7B (myosin VIIB)
- NDST1 (N-deacetylase and N-sulfotransferase 1)
- NDST2 (N-deacetylase and N-sulfotransferase 2)
- NOS1 (nitric oxide synthase 1)
- NPC2 (NPC intracellular cholesterol transporter 2)
- OSBPL8 (oxysterol binding protein like 8)
- PARD3 (par-3 family cell polarity regulator)
- PCASP2 (paracaspase 2)
- PEX11G (peroxisomal biogenesis factor 11 gamma)
- PSD2 (pleckstrin and Sec7 domain containing 2)
- RAP1B (RAP1B, member of RAS oncogene family)
- RSBN1L (round spermatid basic protein 1 like)
- SAP130 (Sin3A associated protein 130)
- SCN1A (sodium voltage-gated channel alpha subunit 1)
- SEL1L (SEL1L ERAD E3 ligase adaptor subunit)
- SH3D19 (SH3 domain containing 19)
- SLC4A7 (solute carrier family 4 member 7)
- SNX1 (sorting nexin 1)
- SPATA18 (spermatogenesis associated 18)
- TBX2 (T-box transcription factor 2)
- TCF7L2 (transcription factor 7-like 2 (T-cell specific, HMG-box))
- TLR16 (toll like receptor 16)
- TMEM178B (transmembrane protein 178B)
- TMEM259 (transmembrane protein 259)
- TMEM98 (transmembrane protein 98)
- USP3 (ubiquitin specific peptidase 3)
- USP47 (ubiquitin specific peptidase 47)
- VAMP3 (vesicle-associated membrane protein 3)
- VANGL2 (VANGL planar cell polarity protein 2)
- WASF3 (WASP family member 3)
- XPO4 (exportin 4)
- ZFP36L1 (ZFP36 like 1 zinc finger CCCH-type)

Transcript models since retired from RefSeq, score 80 or more (86):
XM_004938762, XM_004941364, XM_004942075, XM_004943729, XM_004948746, XM_015272640, XM_015272641, XM_015273506, XM_015273517, XM_015273531, XM_015273923, XM_015275574, XM_015276358, XM_015276666, XM_015276949, XM_015278073, XM_015278196, XM_015278819, XM_015278953, XM_015279327, XM_015279432, XM_015279434, XM_015280720, XM_015280870, XM_015281140,
XM_015281142, XM_015281260, XM_015281336, XM_015281338, XM_015281790, XM_015282413, XM_015284062, XM_015284065, XM_015284844, XM_015286221, XM_015288100, XM_015288201, XM_015288202, XM_015288329, XM_015288544, XM_015288548, XM_015288554, XM_015288555, XM_015288556, XM_015289009, XM_015289010, XM_015289175, XM_015289359, XM_015289626, XM_015289832,
XM_015289870, XM_015289871, XM_015290295, XM_015291385, XM_015292263, XM_015292264, XM_015292409, XM_015292414, XM_015293116, XM_015293903, XM_015293904, XM_015293906, XM_015293981, XM_015294102, XM_015294103, XM_015294105, XM_015294823, XM_015294874, XM_015294875, XM_015296458, XM_015296491, XM_015296492, XM_015296493, XM_015296494, XM_015296495,
XM_015296498, XM_015296501, XM_015296502, XM_015296507, XM_015296512, XM_015296514, XM_015296731, XM_015298379, XM_015298380, XM_015298990, XM_417378
